Organism: Homo sapiens
Source: Probes & Drugs

Targets (10):
- PMP22 (peripheral myelin protein 22): biochemical pActivity 4.22
- ADRA2A (adrenoceptor alpha 2A): biochemical pActivity 6.26
- KMT2A (lysine methyltransferase 2A): biochemical pActivity 4.95
- ADRA1B (adrenoceptor alpha 1B): biochemical pActivity 9.26
- ADRA1A (adrenoceptor alpha 1A): biochemical pActivity 9.26
- MEN1 (menin 1): biochemical pActivity 4.95
- ADRA2B (adrenoceptor alpha 2B): biochemical pActivity 6.26
- ADRA2C (adrenoceptor alpha 2C): biochemical pActivity 5.12
- ADRA1D (adrenoceptor alpha 1D): biochemical pActivity 9.26
- NFO: biochemical pActivity 4.95

Compound: BENOXATHIAN
